MCM16
Saccharomyces cerevisiae, YeastEnrichr library PPI Hubs BioGRID 2018

Set type: interaction partners of the named gene

Genes (59):
- AME1 (Ame1p)
- ARG5
- ATG11 (autophagy protein ATG11)
- BIK1 (Bik1p)
- BIL1 (Bil1p)
- CCR4 (CCR4-NOT core exoribonuclease subunit CCR4)
- CHL4 (Chl4p)
- CIN5 (Cin5p)
- CLF1 (Clf1p)
- CNN1 (centromere-binding protein CNN1)
- CTF19 (Ctf19p)
- CTF3 (Ctf3p)
- DAD4 (Dad4p)
- DAM1 (Dam1p)
- DHH1 (DExD/H-box ATP-dependent RNA helicase DHH1)
- DSN1 (MIND complex subunit DSN1)
- END3 (End3p)
- FAR7 (Far7p)
- GCN4 (amino acid starvation-responsive transcription factor GCN4)
- HDA2 (Hda2p)
- HHF1 (histone H4)
- IML3 (Iml3p)
- LAA2 (Laa2p)
- LNP1 (Lnp1p)
- MAD1 (coiled-coil domain-containing protein MAD1)
- MCM21 (Mcm21p)
- MCM22 (Mcm22p)
- MEI5 (Mei5p)
- MHF2 (Mhf2p)
- MPT5 (Mpt5p)
- MTW1 (MIND complex subunit MTW1)
- NFI1 (SUMO ligase NFI1)
- NKP1 (Nkp1p)
- NKP2 (Nkp2p)
- NNF1 (MIND complex subunit NNF1)
- NSL1 (MIND complex subunit NSL1)
- NYV1 (Nyv1p)
- OKP1 (Okp1p)
- POP2 (CCR4-NOT core DEDD family RNase subunit POP2)
- PPT1 (protein serine/threonine phosphatase)
- PRP18 (mRNA splicing protein PRP18)
- PSH1 (ubiquitin-protein ligase PSH1)
- PUF2 (Puf2p)
- RDS1 (Rds1p)
- REC107 (Rec107p)
- RPC11 (DNA-directed RNA polymerase III core subunit RPC11)
- SLF1 (Slf1p)
- SMC1 (cohesin subunit SMC1)
- SMY1 (Smy1p)
- SPC25 (kinetochore-associated Ndc80 complex subunit SPC25)
- STE50 (Ste50p)
- SWI5 (DNA-binding transcription factor SWI5)
- THP2 (Thp2p)
- TYE7 (Tye7p)
- VAB2 (Vab2p)
- WIP1 (Wip1p)
- YAP7 (Yap7p)
- YBP2 (Ybp2p)
- YGR130C (uncharacterized protein)
